Organism: Homo sapiens
Source: Harmonizome dataset Pathway Commons Protein-Protein Interactions
Set type: interacting protein
Association: protein-protein associations from low-throughput or high-throughput protein-protein interaction data
Measurement: association by data aggregation

Genes (7):
F11R, MC1R, MC2R, MC3R, MC4R, MC5R, SLC2A4

Gene set: ASIP
agouti signaling protein. In mice, the agouti gene encodes a paracrine signaling molecule that causes hair follicle melanocytes to synthesize pheomelanin, a yellow pigment, instead of the black or brown pigment, eumelanin. Pleiotropic effects of constitutive expression of the mouse gene include adult-onset obesity, increased tumor susceptibility, and premature infertility. This gene is highly similar to the mouse gene and encodes a secreted protein that may (1) affect the quality of hair pigmentation, (2) act as a pharmacological antagonist of alpha-melanocyte-stimulating hormone, (3) play a role in neuroendocrine aspects of melanocortin action, and (4) have a functional role in regulating lipid metabolism in adipocytes. [provided by RefSeq, Jul 2008] (NCBI Entrez Gene Database, 434)
Link: http://www.ncbi.nlm.nih.gov/gene/434
